# ID2-AS1 (ID2 antisense RNA 1)

Organism: Homo sapiens
Source: LncTarD

Positively regulated targets (1):
- ID2 (inhibitor of DNA binding 2): Hepatocellular carcinoma, transcriptional regulation, cell migration(-);cell invasion(-);cell metastasis(-); PMID 31730902

Targets, other relation (1):
- HDAC8 (histone deacetylase 8): Hepatocellular carcinoma, interact with protein, cell migration(-);cell invasion(-);cell metastasis(-); PMID 31730902
